Kcnk1
Mus musculus, miEAA, miRTarBase mature

microRNAs (3):
- mmu-miR-297a-5p
- mmu-miR-26a-5p
- mmu-miR-340-5p
